# CASC3

Organism: Homo sapiens
Source: miEAA, miRTarBase mature

microRNAs (9):
- hsa-miR-124-3p
- hsa-miR-125b-5p
- hsa-miR-128-3p
- hsa-miR-182-5p
- hsa-miR-193b-3p
- hsa-miR-222-3p
- hsa-miR-378a-3p
- hsa-miR-484
- hsa-miR-877-5p
